# familial dilated cardiomyopathy

Organism: Homo sapiens
Source: GenCC gene-disease validity submissions

Genes (26):
- ABCC9 (ATP binding cassette subfamily C member 9): limited (autosomal dominant, G2P) PMID:33947203
- ANKRD1 (ankyrin repeat domain 1): limited (autosomal dominant, PanelApp Australia) PMID:19525294 PMID:19608030; limited (autosomal dominant, G2P) PMID:33947203
- CSRP3 (cysteine and glycine rich protein 3): limited (autosomal dominant, G2P) PMID:33947203
- CTF1 (cardiotrophin 1): limited (autosomal dominant, G2P) PMID:33947203
- DSG2 (desmoglein 2): limited (autosomal dominant, G2P) PMID:33947203
- DTNA (dystrobrevin alpha): limited (autosomal dominant, G2P) PMID:33947203
- EYA4 (EYA transcriptional coactivator and phosphatase 4): limited (autosomal dominant, G2P) PMID:33947203
- GATAD1 (GATA zinc finger domain containing 1): limited (autosomal recessive, G2P) PMID:33947203
- ILK (integrin linked kinase): limited (autosomal dominant, G2P) PMID:33947203
- LAMA4 (laminin subunit alpha 4): limited (autosomal dominant, G2P) PMID:33947203
- LDB3 (LIM domain binding 3): limited (autosomal recessive, Ambry Genetics); limited (autosomal dominant, G2P) PMID:33947203
- MYBPC3 (myosin binding protein C3): limited (autosomal dominant, G2P) PMID:33947203
- MYBPHL (myosin binding protein H like): limited (unknown, Laboratory for Molecular Medicine)
- MYH6 (myosin heavy chain 6): limited (autosomal dominant, G2P) PMID:33947203
- MYL2 (myosin light chain 2): limited (autosomal dominant, G2P) PMID:33947203
- MYPN (myopalladin): limited (autosomal dominant, G2P) PMID:33947203
- NEBL (nebulette): limited (autosomal dominant, G2P) PMID:33947203
- NKX2-5 (NK2 homeobox 5): limited (autosomal dominant, G2P) PMID:33947203
- OBSCN (obscurin, cytoskeletal calmodulin and titin-interacting RhoGEF): limited (autosomal dominant, G2P) PMID:33947203
- PLEKHM2 (pleckstrin homology and RUN domain containing M2): limited (autosomal recessive, G2P) PMID:33947203
- PRDM16 (PR/SET domain 16): limited (autosomal dominant, G2P) PMID:33947203
- PSEN2 (presenilin 2): limited (autosomal dominant, G2P) PMID:33947203
- SGCD (sarcoglycan delta): limited (autosomal dominant, G2P) PMID:33947203
- TBX20 (T-box transcription factor 20): limited (autosomal dominant, G2P) PMID:33947203
- TCAP (titin-cap): limited (autosomal dominant, G2P) PMID:33947203
- TNNI3K (TNNI3 interacting kinase): limited (autosomal dominant, G2P) PMID:33947203

Shown not to apply (4):
- MYL3 (myosin light chain 3): disputed evidence (autosomal dominant, G2P) PMID:33947203
- PDLIM3 (PDZ and LIM domain 3): disputed evidence (autosomal dominant, G2P) PMID:33947203
- PKP2 (plakophilin 2): disputed evidence (autosomal dominant, G2P) PMID:33947203
- PSEN1 (presenilin 1): disputed evidence (autosomal dominant, G2P) PMID:33947203

Identifier: MONDO:0016333
